GO term: antiporter activity
Species: Candida albicans SC5314
Database: Gene Ontology annotations
Description: Enables the active transport of a solute across a membrane by a mechanism whereby two or more species are transported in opposite directions in a tightly coupled process not directly linked to a form of energy other than chemiosmotic energy. The reaction is: solute A(out) + solute B(in) = solute A(in) + solute B(out).
Identifier: GO:0015297
Synonyms: countertransporter activity; exchange transporter activity; solute:solute antiporter activity
Parent terms: is a secondary active transmembrane transporter activity
Child terms with annotated genes: solute:inorganic anion antiporter activity (1); succinate:fumarate antiporter activity (1); ATP:ADP antiporter activity (1); metal cation:monoatomic cation antiporter activity (4)
Aspect: molecular function
Evidence codes: IBA biological aspect of ancestor; IEA electronic annotation

Genes annotated directly (3):
- VRG4 (GDP-mannose transporter): enables, IBA
- ARR3 (Arr3p): enables, IBA
- CAALFM_C702310CA (uncharacterized protein): enables, IBA

Genes annotated directly: enables, IEA (5):
- CAALFM_C703590CA (uncharacterized protein)
- CAALFM_C100830WA (uncharacterized protein)
- NHX1 (bifunctional K:H/Na:H antiporter)
- CAALFM_CR10640WA (uncharacterized protein)
- CAALFM_C200540WA (uncharacterized protein)

Further genes annotated to more specific terms (6):
- CAALFM_C406370CA (uncharacterized protein)
- CAALFM_CR10800CA (uncharacterized protein)
- CNH1 (Cnh1p)
- PET9 (ADP/ATP carrier protein)
- SFC1 (Sfc1p)
- VCX1 (Vcx1p)
